TIAM1
Homo sapiens, miEAA, NPInter mature

microRNAs (62):
- hsa-miR-1279
- hsa-miR-1323
- hsa-miR-141-3p
- hsa-miR-16-2-3p
- hsa-miR-181b-5p
- hsa-miR-181c-3p
- hsa-miR-181d-5p
- hsa-miR-195-3p
- hsa-miR-19b-1-5p
- hsa-miR-200a-3p
- hsa-miR-205-3p
- hsa-miR-2053
- hsa-miR-2116-3p
- hsa-miR-216b-5p
- hsa-miR-221-3p
- hsa-miR-223-3p
- hsa-miR-2355-5p
- hsa-miR-26a-2-3p
- hsa-miR-299-3p
- hsa-miR-29a-3p
- hsa-miR-30a-3p
- hsa-miR-30d-3p
- hsa-miR-30e-3p
- hsa-miR-3130-3p
- hsa-miR-3143
- hsa-miR-3167
- hsa-miR-3185
- hsa-miR-3202
- hsa-miR-376a-5p
- hsa-miR-380-3p
- hsa-miR-410-3p
- hsa-miR-4328
- hsa-miR-466
- hsa-miR-493-3p
- hsa-miR-494-3p
- hsa-miR-548a-3p
- hsa-miR-548d-3p
- hsa-miR-548e-3p
- hsa-miR-548f-3p
- hsa-miR-548g-3p
- hsa-miR-548o-3p
- hsa-miR-548x-3p
- hsa-miR-556-3p
- hsa-miR-562
- hsa-miR-563
- hsa-miR-578
- hsa-miR-583
- hsa-miR-587
- hsa-miR-589-3p
- hsa-miR-590-3p
- hsa-miR-615-3p
- hsa-miR-629-3p
- hsa-miR-642a-5p
- hsa-miR-653-5p
- hsa-miR-744-3p
- hsa-miR-758-3p
- hsa-miR-767-3p
- hsa-miR-769-3p
- hsa-miR-876-3p
- hsa-miR-889-3p
- hsa-miR-93-3p
- hsa-miR-936
